Organism: Danio rerio
Source: ZFIN single-gene phenotypes, by affected structure or process
Aspect: biological process

Genes whose perturbation gives this phenotype (2):
- polr1c (RNA polymerase I and III subunit C): (disrupted) AB + MO1-polr1c ZDB-PUB-160315-7; (disrupted) y1Tg + MO1-polr1c ZDB-PUB-160315-7; (disrupted) polr1c<hi1124Tg/hi1124Tg> ZDB-PUB-160315-7
- mych (myelocytomatosis oncogene homolog): (disrupted) AB + MO1-mych ZDB-PUB-080501-11; (disrupted) AB + MO1-mych + MO2-mych ZDB-PUB-080501-11; (disrupted) AB + MO2-mych ZDB-PUB-080501-11

Phenotype: neural crest cell fate specification
The process in which a cell becomes capable of differentiating autonomously into a neural crest cell in an environment that is neutral with respect to the developmental pathway; upon specification, the cell fate can be reversed.
Identifier: GO:0014036
Parent terms: is a stem cell fate specification; part of neural crest cell fate commitment
